neural crest formation
Rattus norvegicus, Gene Ontology annotations

The formation of the specialized region of ectoderm between the neural ectoderm (neural plate) and non-neural ectoderm. The neural crest gives rise to the neural crest cells that migrate away from this region as neural tube formation proceeds.

Identifier: GO:0014029
Parent terms: is a epithelial to mesenchymal transition; is a anatomical structure formation involved in morphogenesis; part of chordate embryonic development
Child terms with annotated genes: neural crest cell fate commitment (4)
Aspect: biological process
Evidence codes: IEA electronic annotation; ISO sequence orthology; ISS sequence or structural similarity

Genes annotated directly (9):
- Pef1 (penta-EF hand domain containing 1): involved in, ISS; ISO
- Klhl12 (kelch-like family member 12): involved in, ISS; ISO
- Kbtbd8 (kelch repeat and BTB domain containing 8): involved in, ISS; IEA; ISO
- Nolc1 (nucleolar and coiled-body phosphoprotein 1): involved in, ISS; ISO
- Chrd (chordin): involved in, ISO
- Lrp6 (LDL receptor related protein 6): involved in, IEA; ISO
- Tcof1 (treacle ribosome biogenesis factor 1): involved in, IEA; ISO
- Pdcd6 (programmed cell death 6): involved in, ISS; IEA; ISO
- Polr1b (RNA polymerase I subunit B): involved in, ISS

Further genes annotated to more specific terms (4):
- Gsc (goosecoid homeobox)
- Ednra (endothelin receptor type A)
- Edn1 (endothelin 1)
- Sfrp1 (secreted frizzled-related protein 1)
